Bladder_Kassem02_20genes_RadioSensitiveVsResistant
Homo sapiens, GeneSigDB

TABLE II. DIFFERENTIAL GENE EXPRESSION OF S40B (RADIOSENSITIVE) RELATIVE TO MGH-U1 (RADIORESISTANT) PRE-AND POSTRADIATION (2GY)USING ATLAS HUMAN STRESS ARRAY AND ANALYSED BY ATLASIMAGE 1.5 SOFTWARE IN 2 INDEPENDENT EXPERIMENTS 1U  undefined ratio; gene signal is at background level on one of the compared arrays. The difference between the signal intensities on botharrays is given in brackets; threshold of difference = 10 units).?2NC  not calculated; signal intensity is at background level in both arrays.

Tissue: Bladder
Study organism: Human
Platform: Custom cDNA Array
Source paper: PMID 12216074, Table21

Genes (20):
- CALR (calreticulin)
- CCT5 (chaperonin containing TCP1 subunit 5)
- CDKN1A (cyclin dependent kinase inhibitor 1A)
- CYB5R3 (cytochrome b5 reductase 3)
- DDIT3 (DNA damage inducible transcript 3)
- FEN1 (flap structure-specific endonuclease 1)
- HSF1 (heat shock transcription factor 1)
- HSP90AB1 (heat shock protein 90 alpha family class B member 1)
- HSPB1 (heat shock protein family B (small) member 1)
- MAP2K2 (mitogen-activated protein kinase kinase 2)
- MAP2K5 (mitogen-activated protein kinase kinase 5)
- NME1 (NME/NM23 nucleoside diphosphate kinase 1)
- NNMT (nicotinamide N-methyltransferase)
- RAD23A (RAD23 nucleotide excision repair protein A)
- SERPINH1 (serpin family H member 1)
- ST13 (ST13 Hsp70 interacting protein)
- STIP1 (stress induced phosphoprotein 1)
- TRAP1 (TNF receptor associated protein 1)
- VIM (vimentin)
- XRCC1 (X-ray repair cross complementing 1)
